Organism: Homo sapiens
Source: ChEA3 tissue library, heart
Content: genes co-expressed with the factor in samples of this tissue

Co-expressed genes (300):
POLR3F, ZSCAN26, EIF2S1, ASTE1, ABRAXAS2, ZDHHC6, ZDHHC13, ASNSD1, TAF9, MTNAP1, CUL2, RRAGB, FASTKD3, NARS1, ZBTB49, YAE1, HAT1, FAIM, VIPAS39, CDC23, RARS2, GORAB, METTL18, TRMO, TSEN15,
WDR5B, EXOC1, ESD, MTMR2, WDR48, ZFR, PGBD1, ASF1A, KLHL20, UNC50, EIF5, ERMARD, C10orf88, ORMDL1, SUPT7L, POLR3C, PIGC, POLR2B, DDX20, TTC27, RFXAP, DESI2, ZKSCAN4, ARMCX5, DHX32,
XPA, WDR53, PLAA, SRR, DCLRE1A, RIMOC1, ZSCAN9, ZNF354A, ING3, ZNF35, COG3, NBN, FCF1P2, ZNF416, AZI2, BRCC3, ANAPC7, RBBP9, STXBP3, KANSL2, PRORP, TMEM184C, MICU1, LTV1, ATMIN,
GNPDA2, SDAD1, PSME3IP1, GOLGA7, ZBTB2, YME1L1, TBK1, MAP3K7, SNX7, DDX59, EIF4G2, RNF139, RYK, ZMYM5, MSANTD4, EIF2A, EPC2, TASP1, BBS10, RPAP3, PEX12, THAP12, ABITRAM, ZNHIT6, TLK1,
GUF1, ZC3H7A, VAMP3, ZNF180, LRRC40, ZNF502, ARMC1, EMC2, RBM45, AP3M2, COPS4, SSBP1, ELAC1, IFT88, ZNF266, SRP54, BAG5, FAM120B, ZW10, HEATR6, BLZF1, DDX42, ABCA11P, KBTBD2, DDX1,
UBP1, TRMT11, PPWD1, PALS1, USP14, RRP15, RP11-111K18.1, NOL8, KATNA1, HACL1, MIS12, VEZT, GOPC, SLC25A14, GPATCH11, NIPA2, STX7, ACTL6A, PPP4R3A, RP11-366M4.11, PSTK, ZNF823, TFG, TDP2, TADA1,
ETAA1, RAB5A, ETF1, ZBTB6, PSMD1, URI1, ALDH9A1, PLRG1, PSMD5, GTF2B, C5orf15, ZNF449, SEPTIN10, WDR35, SLC71A1, WDCP, RNF170, N4BP1, SEPSECS, ATG3, ERI2, IARS2, CGGBP1, SNX4, SLC18B1,
SCP2, USP16, MTRF1, GTF2H3, ARL6, IPO8, SPIN3, OXSR1, CWC25, HBP1, ZBTB33, UTP14C, TRIM37, MAP2K4, CDC42, SELENOT, MTMR1, EIF2B1, PPP4R1, SERTAD2, CCDC126, PRELID3B, CMAS, FBXO9, NSUN2,
LANCL1, TXNDC9, KRCC1, SF3B6, RAD1, IDNK, LIN52, PDSS1, COX15, ACTR6, CMTR2, MED1, ZBED8L, RBM22, SPIN1, TSR1, DDX50, NKRF, SEC24B, ZFP2, KMT5B, UBTD2, MED7, NR2C1, AGPS,
ZNF287, BDH2, SCCPDH, FKTN, UTP14A, POLR3B, LAMTOR3, RBAK, SCFD1, SLC30A6, VPS35, FKBP15, WDR20, RWDD4, DERA, CCDC43, CLINT1, TRAPPC6B, PIGW, POLG2, RNF111, RMND1, ZNF432, SPAG1, ARMC8,
MRFAP1L1, PCGF6, TMX2, CAPN7, PSMA1, WTAP, RNF34, ODR4, SLC35A1, RNF38, ZCCHC4, PIP5K1A, C5orf22, ANAPC5, SCYL3, COG6, KIAA1143, PSMG2, ATG5, SAXO6, DDX5, FIG4, FBXO34, VAMP7, SFR1,
UBE2E1, TMEM117, MINDY3, RABL3, FAM8A1, ERCC3, SS18, MAPK8, ZNF16, UPRT, POLE3, DCPH1, TMEM126B, PPP3R1, EFCAB7, MAK16, GLT8D1, ZBTB26, ZSWIM3, SACM1L, CDV3, SUPT20H, ELMOD2, RCBTB1, VEZF1

Transcription factor: ZNF155 (zinc finger protein 155)
